Premature thelarche
Homo sapiens, Human Phenotype Ontology gene annotations

Premature development of the breasts.

Identifier: HP:0010314
Synonyms: Premature breast development
Parent terms: is a Precocious puberty

Genes with this phenotype in their diseases (18):
- ALK (ALK receptor tyrosine kinase): Large/giant congenital melanocytic nevus (ORPHA:626, very rare)
- BRAF (B-Raf proto-oncogene, serine/threonine kinase): Large/giant congenital melanocytic nevus (ORPHA:626, very rare)
- CREBBP (CREB binding lysine acetyltransferase): Rubinstein-Taybi syndrome due to CREBBP mutations (OMIM:180849)
- CYP11B1 (cytochrome P450 family 11 subfamily B member 1): Congenital adrenal hyperplasia due to 11-beta-hydroxylase deficiency (ORPHA:90795, very rare)
- CYP19A1 (cytochrome P450 family 19 subfamily A member 1): Aromatase excess syndrome (ORPHA:178345, occasional)
- DYRK1A (dual specificity tyrosine phosphorylation regulated kinase 1A): DYRK1A-related intellectual disability syndrome due to 21q22.13q22.2 microdeletion (ORPHA:268261, very rare)
- EIF5A (eukaryotic translation initiation factor 5A): Faundes-Banka syndrome (OMIM:619376, 1/4)
- EP300 (EP300 lysine acetyltransferase): Rubinstein-Taybi syndrome due to CREBBP mutations (OMIM:180849)
- KDM6A (lysine demethylase 6A): Kabuki syndrome (ORPHA:2322, frequent); Kabuki syndrome 1 (OMIM:147920)
- KMT2D (lysine methyltransferase 2D): Kabuki syndrome (ORPHA:2322, frequent); Kabuki syndrome 1 (OMIM:147920)
- MKRN3 (makorin ring finger protein 3): precocious puberty, central, 2 (OMIM:615346)
- MMP14 (matrix metallopeptidase 14): Multicentric osteolysis-nodulosis-arthropathy spectrum (ORPHA:371428, occasional)
- MMP2 (matrix metallopeptidase 2): Multicentric osteolysis-nodulosis-arthropathy spectrum (ORPHA:371428, occasional)
- NRAS (NRAS proto-oncogene, GTPase): Large/giant congenital melanocytic nevus (ORPHA:626, very rare)
- RAF1 (Raf-1 proto-oncogene, serine/threonine kinase): Large/giant congenital melanocytic nevus (ORPHA:626, very rare)
- SOX5 (SRY-box transcription factor 5): Large/giant congenital melanocytic nevus (ORPHA:626, very rare)
- TANGO2 (transport and golgi organization 2 homolog): recurrent metabolic encephalomyopathic crises-rhabdomyolysis-cardiac arrhythmia-intellectual disability syndrome (OMIM:616878, occasional)
- ZEB2 (zinc finger E-box binding homeobox 2): Large/giant congenital melanocytic nevus (ORPHA:626, very rare)
